Gene set: KRI1
Species: Homo sapiens
Database: Enrichr library huMAP
Set type: proteins that physically interact with the named protein or belong to its complex
Resource: http://proteincomplexes.org/

Genes (67):
- BMS1 (BMS1 ribosome biogenesis factor)
- BRIX1 (biogenesis of ribosomes BRX1)
- CCDC137 (coiled-coil domain containing 137)
- DDX10 (DEAD-box helicase 10)
- DDX18 (DEAD-box helicase 18)
- DDX21 (DExD-box helicase 21)
- DDX24 (DEAD-box helicase 24)
- DDX27 (DEAD-box helicase 27)
- DDX31 (DEAD-box helicase 31)
- DHX30 (DExH-box helicase 30)
- DHX57 (DExH-box helicase 57)
- DKC1 (dyskerin pseudouridine synthase 1)
- EBNA1BP2 (EBNA1 binding protein 2)
- FTSJ3 (FtsJ RNA 2'-O-methyltransferase 3)
- FYTTD1 (forty-two-three domain containing 1)
- GAR1 (GAR1 ribonucleoprotein)
- GLYR1 (glyoxylate reductase 1 homolog)
- GNL3 (G protein nucleolar 3)
- GTPBP4 (GTP binding protein 4)
- GZF1 (GDNF inducible zinc finger protein 1)
- HERC5 (HECT and RLD domain containing E3 ubiquitin protein ligase 5)
- IGF2BP3 (insulin like growth factor 2 mRNA binding protein 3)
- IMP3 (IMP U3 small nucleolar ribonucleoprotein 3)
- LARP1 (La ribonucleoprotein 1, translational regulator)
- LARP7 (La ribonucleoprotein 7, transcriptional regulator)
- LIN28B (lin-28 RNA binding posttranscriptional regulator B)
- LLPH (LLP homolog, long-term synaptic facilitation factor)
- LTV1 (LTV1 ribosome biogenesis factor)
- LYAR (Ly1 antibody reactive)
- MOV10 (Mov10 RNA helicase)
- MPHOSPH10 (M-phase phosphoprotein 10)
- MRPS26 (mitochondrial ribosomal protein S26)
- MRTO4 (MRT4 homolog, ribosome maturation factor)
- MYBBP1A (MYB binding protein 1a)
- NIP7 (nucleolar pre-rRNA processing protein NIP7)
- NKRF (NFKB repressing factor)
- NOC2L (NOC2 like nucleolar associated transcriptional repressor)
- NOP16 (NOP16 nucleolar protein)
- NOP53 (NOP53 ribosome biogenesis factor)
- NOP56 (NOP56 ribonucleoprotein)
- NSA2 (NSA2 ribosome biogenesis factor)
- PABPC4 (poly(A) binding protein cytoplasmic 4)
- PURA (purine rich element binding protein A)
- RBM19 (RNA binding motif protein 19)
- RBM28 (RNA binding motif protein 28)
- REXO4 (RNA exonuclease 4)
- RPL15 (ribosomal protein L15)
- RPL17 (ribosomal protein L17)
- RPL26 (ribosomal protein L26)
- RPL26L1 (ribosomal protein L26 like 1)
- RPS13 (ribosomal protein S13)
- RPS24 (ribosomal protein S24)
- RPS5 (ribosomal protein S5)
- RRP8 (ribosomal RNA processing 8)
- SF3B2 (splicing factor 3b subunit 2)
- STAU2 (staufen double-stranded RNA binding protein 2)
- SURF6 (surfeit 6)
- TSR1 (TSR1 ribosome maturation factor)
- UPF1 (UPF1 RNA helicase and ATPase)
- XRN2 (5'-3' exoribonuclease 2)
- YTHDC2 (YTH N6-methyladenosine RNA binding protein C2)
- ZC3H8 (zinc finger CCCH-type containing 8)
- ZC3HAV1 (zinc finger CCCH-type containing, antiviral 1)
- ZNF512 (zinc finger protein 512)
- ZNF574 (zinc finger protein 574)
- ZNF629 (zinc finger protein 629)
- ZNF771 (zinc finger protein 771)
